Vagina (part 1 of 4)
Homo sapiens, Enrichr library Jensen TISSUES

Set type: genes or proteins expressed in a tissue or cell type
Resource: http://tissues.jensenlab.org/

Genes (10059):
61E3, A-575C2, A1CF, A2A3Q1, A2BGT6, A2ML1, A4D1Z2, A4D251, A4GALT, A8MUH5, A8MZ04, AACS, AADACL4, AADAT, AAGAB, AAMP, AARD, AARS1, AARS2, AASDH, AASS, AATF, ABAT, ABCA1, ABCA10,
ABCA12, ABCA2, ABCA5, ABCA7, ABCA9, ABCB10, ABCB4, ABCB5, ABCB7, ABCB8, ABCB9, ABCC10, ABCC11, ABCC3, ABCC8, ABCD2, ABCD3, ABCE1, ABCF2, ABCF3, ABCG1, ABCG2, ABCG4, ABCG8, ABHD1,
ABHD10, ABHD11, ABHD12B, ABHD13, ABHD14B, ABHD18, ABHD5, ABHD6, ABHD8, ABI1, ABITRAM, ABL1, ABL2, ABLIM1, ABLIM2, ABLIM3, ABR, ABRA, ABRAXAS1, ABRAXAS2, ABTB1, ABTB2, AC002321, AC145205, ACACA,
ACACB, ACAD8, ACAD9, ACADM, ACADS, ACADVL, ACAP1, ACAP2, ACAT1, ACAT2, ACBD3, ACBD5, ACBD6, ACCS, ACCSL, ACD, ACER1, ACER2, ACIN1, ACLY, ACO1, ACO2, ACOD1, ACOT1, ACOT11,
ACOT12, ACOT13, ACOT2, ACOT6, ACOT7, ACOT8, ACOX1, ACOX2, ACOX3, ACOXL, ACP6, ACP7, ACSBG1, ACSBG2, ACSF2, ACSF3, ACSL1, ACSL3, ACSL4, ACSL6, ACSM5, ACSM6, ACSS1, ACTA1, ACTA2,
ACTB, ACTBL2, ACTC1, ACTG1, ACTG2, ACTL6A, ACTL6B, ACTL7A, ACTL9, ACTN1, ACTN2, ACTN4, ACTR2, ACTR3, ACTR3B, ACTR5, ACTR6, ACVR1C, ACVR2A, ACVR2B, ACYP1, ACYP2, ADA, ADAD1, ADAM17,
ADAM22, ADAM23, ADAM29, ADAM32, ADAM7, ADAM9, ADAMDEC1, ADAMTS10, ADAMTS14, ADAMTS18, ADAMTS19, ADAMTS2, ADAMTS20, ADAMTS3, ADAMTS5, ADAMTS6, ADAMTS7, ADAMTS9, ADAMTSL2, ADAMTSL4, ADAMTSL4-AS1, ADAMTSL5, ADAR, ADARB1, ADARB2,
ADAT1, ADAT2, ADCK5, ADCY1, ADCY10, ADCY2, ADCY3, ADCY4, ADCY6, ADCY7, ADCY8, ADCY9, ADD2, ADD3, ADGRD1, ADGRF1, ADGRF2P, ADGRF4, ADGRG1, ADGRG3, ADGRG4, ADGRG5, ADGRL3, ADH1A, ADH1B,
ADH5, ADI1, ADIG, ADIPOQ, ADIPOR2, ADIRF, ADK, ADM2, ADNP, ADORA3, ADPRM, ADPRS, ADRA1A, ADRA2C, ADRM1, ADSL, ADSS2, AF131215, AFAP1, AFAP1L1, AFAP1L2, AFDN, AFF3, AFF4, AFG1L,
AFG2A, AFG2B, AFG3L2, AFP, AFTPH, AGA, AGAP2, AGBL1, AGBL2, AGBL3, AGBL4, AGBL5, AGFG2, AGGF1, AGK, AGL, AGMO, AGO2, AGPAT4, AGPAT5, AGPS, AGRN, AGRP, AGT, AGTPBP1,
AGTR2, AGTRAP, AHCTF1, AHCY, AHDC1, AHNAK, AHNAK2, AHR, AHSA2P, AHSG, AIDA, AIF1L, AIFM3, AIM2, AIMP1, AIP, AIRIM, AJAP1, AJUBA, AK2, AK4, AK5, AK8, AK9, AKAP1,
AKAP11, AKAP13, AKAP17A, AKAP7, AKAP8, AKAP8L, AKAP9, AKIRIN1, AKNAD1, AKR1A1, AKR1B1, AKR1B10, AKR1B15, AKT1, AKT1S1, AKT2, AKT3, AKTIP, AL137798, AL354898, AL592170, ALAS1, ALAS2, ALB, ALDH1A2,
ALDH1B1, ALDH3A1, ALDH3A2, ALDH4A1, ALDH5A1, ALDH6A1, ALDH9A1, ALDOA, ALG1, ALG10, ALG10B, ALG12, ALG13, ALG3, ALG5, ALG8, ALG9, ALK, ALKAL1, ALKBH1, ALKBH2, ALKBH4, ALKBH5, ALKBH7, ALKBH8,
ALLC, ALMS1, ALOX12, ALOX5, ALOXE3, ALPK1, ALPK2, ALPK3, ALPL, ALS2CL, ALX1, ALYREF, AMBRA1, AMER3, AMFR, AMIGO1, AMIGO2, AMN, AMOTL2, AMPD2, AMPH, AMTN, AMZ2, ANAPC1, ANAPC10,
ANAPC11, ANAPC13, ANAPC15, ANAPC16, ANAPC2, ANAPC4, ANAPC5, ANAPC7, ANGPT1, ANGPT4, ANGPTL2, ANGPTL3, ANGPTL4, ANGPTL6, ANK3, ANKAR, ANKEF1, ANKFY1, ANKIB1, ANKMY2, ANKRD10, ANKRD11, ANKRD12, ANKRD13A, ANKRD13C-DT,
ANKRD13D, ANKRD17, ANKRD18A, ANKRD18B, ANKRD20A2P, ANKRD20A4P, ANKRD22, ANKRD23, ANKRD24, ANKRD26, ANKRD27, ANKRD29, ANKRD30A, ANKRD30B, ANKRD31, ANKRD33B, ANKRD34A, ANKRD34B, ANKRD34C, ANKRD35, ANKRD37, ANKRD39, ANKRD40, ANKRD49, ANKRD50,
ANKRD52, ANKRD55, ANKRD6, ANKRD61, ANKRD62, ANKS1A, ANKS1B, ANKS3, ANKS6, ANKUB1, ANKZF1, ANLN, ANO2, ANO3, ANO6, ANO7, ANO8, ANP32A, ANP32E, ANXA1, ANXA10, ANXA11, ANXA2, ANXA4, ANXA6,
ANXA7, ANXA9, AOAH, AOC1, AOC2, AP1AR, AP1G1, AP1G2, AP1M1, AP1S1, AP1S2, AP2A2, AP2B1, AP2M1, AP3B1, AP3M2, AP3S1, AP4B1, AP4E1, AP4S1, AP5M1, AP5S1, APAF1, APBA1, APBA2,
APBA3, APBB1, APBB2, APBB3, APC, APCDD1, APCS, APEH, APEX1, APEX2, APH1A, API5, APLF, APLNR, APLP2, APOA4, APOBEC3A, APOBEC3D, APOBEC3G, APOBR, APOC2, APOE, APOH, APOL5, APOL6,
APOLD1, APOO, APPL2, APTX, AQP11, AQP3, AQP7, ARAP2, ARC, ARCN1, AREG, ARF1, ARFGAP1, ARFGAP2, ARFGEF1, ARFGEF2, ARFGEF3, ARFIP1, ARFIP2, ARFRP1, ARG1, ARGLU1, ARHGAP1, ARHGAP10, ARHGAP11A,
ARHGAP12, ARHGAP15, ARHGAP17, ARHGAP18, ARHGAP20, ARHGAP22, ARHGAP23, ARHGAP24, ARHGAP28, ARHGAP32, ARHGAP33, ARHGAP35, ARHGAP39, ARHGAP40, ARHGAP42, ARHGAP6, ARHGAP9, ARHGDIA, ARHGEF1, ARHGEF10L, ARHGEF11, ARHGEF12, ARHGEF15, ARHGEF16, ARHGEF25,
ARHGEF26, ARHGEF28, ARHGEF3, ARHGEF35, ARHGEF38, ARHGEF40, ARHGEF5, ARHGEF7, ARID1A, ARID1B, ARID3B, ARID4A, ARID5A, ARID5B, ARIH1, ARK2C, ARK2N, ARL13A, ARL13B, ARL14, ARL14EP, ARL15, ARL16, ARL2, ARL2BP,
ARL3, ARL4D, ARL6IP1, ARL6IP4, ARL6IP5, ARL8A, ARL8B, ARLN, ARMC1, ARMC10, ARMC3, ARMC5, ARMC6, ARMC8, ARMC9, ARMCX1, ARMCX2, ARMCX3, ARMCX5, ARMH3, ARNT, ARNT2, ARPC2, ARPIN, ARRDC1-AS1,
ARRDC4, ARSA, ARSB, ARSD, ARSF, ARSH, ARSJ, ARSK, ART1, ART5, AS3MT, ASAH1, ASAP1, ASAP2, ASB10, ASB11, ASB12, ASB13, ASB15, ASB3, ASB6, ASB8, ASCC1, ASCC2, ASCC3,
ASCL3, ASH1L, ASH2L, ASIC2, ASIC3, ASMTL, ASNSD1, ASPDH, ASPH, ASPM, ASPN, ASPRV1, ASPSCR1, ASRGL1, ASS1, ASTE1, ASTL, ASTN2, ASXL3, ATAD1, ATAD2, ATAD2B, ATAD3A, ATAD3B, ATE1,
ATF1, ATF2, ATF3, ATF4, ATF5, ATF6, ATF7IP, ATF7IP2, ATG10, ATG12, ATG13, ATG14, ATG16L2, ATG2B, ATG3, ATG4A, ATG4B, ATG4C, ATG5, ATG7, ATG9A, ATIC, ATM, ATMIN, ATN1,
ATOH7, ATOSA, ATOSB, ATP10A, ATP10D, ATP11AUN, ATP11B, ATP13A2, ATP13A5, ATP1A1, ATP1A4, ATP1B1, ATP1B3, ATP1B4, ATP23, ATP2A2, ATP2A3, ATP2B1, ATP2B4, ATP2C1, ATP2C2, ATP4B, ATP5F1A, ATP5F1B, ATP5F1D,
ATP5IF1, ATP5MC2, ATP5ME, ATP5MG, ATP5MJ, ATP5PB, ATP5PD, ATP5PF, ATP5PO, ATP6AP1, ATP6AP1L, ATP6AP2, ATP6V0A2, ATP6V1A, ATP6V1C2, ATP6V1E1, ATP6V1F, ATP6V1G1, ATP6V1H, ATP7A, ATP7B, ATP8A1, ATP8B1, ATP8B2, ATP8B4,
ATP9A, ATP9B, ATPAF1, ATPAF2, ATRIP, ATRX, ATXN1, ATXN2L, ATXN3, ATXN3L, ATXN7, ATXN7L1, ATXN7L2, ATXN7L3, AUH, AUNIP, AUP1, AURKA, AURKAIP1, AURKB, AUTS2, AVEN, AVL9, AVPI1, AVPR1B,
AXDND1, AXIN1, AXIN2, AXL, AZI2, AZIN1, AZIN2, B1AKH7, B2M, B3GALNT2, B3GALT5, B3GAT2, B3GLCT, B3GNT1, B3GNT5, B3GNT9, B4GALNT4, B4GALT1, B4GALT6, B5MC12, B8ZZR3, B8ZZY5, B9A019, B9D1, B9D2,
BAALC, BACE2, BACH1, BACH2, BAD, BAG1, BAG3, BAG4, BAG5, BAG6, BAHCC1, BAHD1, BAIAP2, BAIAP2L1, BAIAP2L2, BANF1, BANF2, BANK1, BAP1, BARD1, BARHL1, BARHL2, BARX2, BASP1, BATF2,
BAX, BAZ1A, BAZ1B, BAZ2A, BAZ2B, BBC3, BBLN, BBOF1, BBS12, BBS4, BBS9, BBX, BCAM, BCAP29, BCAP31, BCAR1, BCAS3, BCAS4, BCAT1, BCAT2, BCDIN3D, BCHE, BCKDHA, BCKDHB, BCKDK,
BCL10, BCL11A, BCL11B, BCL2L11, BCL2L12, BCL2L15, BCL2L2, BCL7A, BCL7B, BCL9, BCL9L, BCLAF1, BCLAF3, BCORL1, BCR, BCS1L, BDH2, BDKRB2, BDNF, BEAN1, BECN1, BEND3, BEND4, BEND5, BEND6,
BEST3, BET1L, BEX1, BEX2, BFAR, BFSP1, BGN, BHLHA15, BHLHA9, BHLHE23, BHLHE40, BICC1, BICD1, BICD2, BICDL2, BICRA, BICRAL, BIRC2, BIRC3, BIRC5, BIRC7, BIRC8, BLACE, BLM, BLNK,
BLOC1S6, BLTP3A, BLTP3B, BLVRA, BLVRB, BLZF1, BMAL1, BMI1, BMP2K, BMP4, BMP6, BMS1, BMX, BNIP2, BNIP3, BNIP3L, BNIP5, BNIPL, BOC, BOD1L1, BOLA1, BOLA2, BOLA3, BORA, BORCS5,
BORCS6, BORCS7, BPIFB3, BPIFC, BPNT1, BPNT2, BRAF, BRAP, BRAT1, BRCA1, BRCA2, BRD10, BRD3, BRD4, BRD7, BRD8, BRD9, BRDT, BRF2, BRIP1, BRIX1, BRME1, BRMS1, BRPF1, BRPF3,
BRWD1, BSCL2, BSDC1, BSG, BSPH1, BST1, BST2, BSX, BTAF1, BTBD1, BTBD10, BTBD3, BTBD7, BTBD8, BTBD9, BTF3, BTF3L4, BTG1, BTK, BTN1A1, BTN2A1, BTN3A2, BTN3A3, BTNL9, BTRC,
BUB1, BUB1B, BUB3, BUD13, BUD31, BYSL, BZW2, C10orf120, C10orf62, C10orf67, C10orf71, C10orf88, C10orf90, C10orf95, C11ORF48, C11orf65, C11orf68, C11orf86, C11orf87, C11orf96, C12orf42, C12orf43, C12orf57, C12orf60, C12orf76,
C14orf119, C14orf39, C14orf93, C15orf32, C15orf40, C15orf62, C16orf46, C16orf54, C16orf78, C16orf86, C16orf89, C16orf96, C17orf100, C17orf58, C17orf67, C18orf32, C18orf54, C18orf63, C19orf12, C19orf18, C19orf25, C19orf38, C19orf44, C19orf47, C19orf53,
C1D, C1GALT1, C1GALT1C1, C1orf116, C1orf141, C1orf162, C1orf174, C1orf185, C1orf198, C1orf21, C1orf216, C1orf226, C1orf35, C1orf50, C1orf52, C1orf54, C1orf94, C1QA, C1QBP, C1QC, C1QL2, C1QTNF1, C1QTNF12, C1QTNF2, C1QTNF7,
C1RL, C20orf144, C21orf58, C21orf91, C22orf15, C22orf46P, C2CD2, C2CD2L, C2CD3, C2CD4B, C2CD5, C2orf66, C2orf68, C2orf80, C3, C3orf62, C4BPA, C4BPB, C4orf36, C4orf51, C5orf15, C5orf22, C5orf24, C5orf34, C5orf47,
C5orf52, C5orf58, C5orf63, C6, C6orf118, C6orf132, C6orf136, C6orf163, C6orf52, C6orf58, C6orf62, C7, C7orf25, C8orf33, C8orf34, C8orf48, C8orf58, C8orf76, C8orf82, C9, C9J9V8, C9JKK2, C9JYP6, C9orf163, C9orf43,
C9orf57, C9orf78, CA12, CA13, CA4, CA5B, CA7, CAAP1, CAB39, CAB39L, CABCOCO1, CABIN1, CABLES2, CABP1, CABP5, CACNA1B, CACNA1C, CACNA1E, CACNA1H, CACNB1, CACNB2, CACNB4, CACNG1, CACNG5, CACTIN,
CACYBP, CADM4, CAGE1, CALCOCO1, CALCR, CALCRL, CALD1, CALHM2, CALHM3, CALHM4, CALHM5, CALHM6, CALM1, CALML3, CALML5, CALML6, CALN1, CALR, CALU, CALY, CAMK1, CAMK1D, CAMK1G, CAMK2A, CAMK2D,
CAMK2G, CAMKK1, CAMKK2, CAMLG, CAMP, CAMSAP2, CAMSAP3, CAMTA1, CAND2, CANT1, CANX, CAP2, CAPG, CAPN1, CAPN10, CAPN13, CAPN14, CAPN3, CAPN6, CAPN8, CAPN9, CAPNS1, CAPRIN1, CAPRIN2, CAPS2,
CAPSL, CAPZA1, CAPZB, CARD10, CARD11, CARD16, CARD19, CARD6, CARD8, CARF, CARHSP1, CARM1, CARMIL1, CARMIL2, CARNMT1, CARS2, CARTPT, CASC3, CASK, CASP1, CASP14, CASP16P, CASP2, CASP4, CASP5,
CASP7, CASP8, CASP9, CASS4, CAST, CASTOR2, CASZ1, CATIP, CATSPER2, CATSPERB, CATSPERG, CATSPERQ, CATSPERT, CATSPERZ, CAV1, CAV2, CAVIN1, CAVIN3, CBFA2T2, CBFB, CBL, CBLB, CBLC, CBLL1, CBR1,
CBR3, CBR4, CBX1, CBX2, CBX3, CBX4, CBX6, CBX7, CBX8, CC2D1A, CC2D1B, CCAR1, CCAR2, CCBE1, CCDC102A, CCDC102B, CCDC106, CCDC110, CCDC112, CCDC117, CCDC12, CCDC120, CCDC121, CCDC122, CCDC124,
CCDC125, CCDC127, CCDC13, CCDC136, CCDC137, CCDC14, CCDC140, CCDC141, CCDC144A, CCDC144NL, CCDC148, CCDC149, CCDC15, CCDC150, CCDC152, CCDC154, CCDC157, CCDC159, CCDC160, CCDC163, CCDC167, CCDC170, CCDC171, CCDC172, CCDC174,
CCDC175, CCDC178, CCDC18, CCDC180, CCDC182, CCDC184, CCDC185, CCDC186, CCDC190, CCDC191, CCDC198, CCDC24, CCDC25, CCDC28A, CCDC28B, CCDC34, CCDC38, CCDC40, CCDC43, CCDC47, CCDC51, CCDC57, CCDC59, CCDC6, CCDC61,
CCDC63, CCDC68, CCDC69, CCDC7, CCDC73, CCDC77, CCDC78, CCDC8, CCDC81, CCDC83, CCDC85A, CCDC85B, CCDC86, CCDC87, CCDC88A, CCDC88C, CCDC89, CCDC9, CCDC91, CCDC93, CCDC97, CCDC9B, CCIN, CCKBR, CCL14,
CCL2, CCL21, CCL23, CCM2, CCN1, CCN2, CCN4, CCNA2, CCNB1, CCNB2, CCNC, CCND1, CCND2, CCNDBP1, CCNE1, CCNE2, CCNG1, CCNG2, CCNI, CCNJ, CCNJL, CCNL1, CCNL2, CCNP, CCNT1,
CCNT2, CCNY, CCNYL1, CCP110, CCR10, CCR2, CCR3, CCR4, CCR6, CCR7, CCR9, CCS, CCSER1, CCSER2, CCT2, CCT3, CCT4, CCT5, CCT6A, CCT6B, CCT7, CCT8, CCT8L2, CCZ1B, CD109,
CD151, CD1A, CD1B, CD200, CD209, CD244, CD274, CD276, CD2AP, CD2BP2, CD300A, CD300LD, CD300LD-AS1, CD300LF, CD300LG, CD33, CD34, CD3G, CD44, CD46, CD47, CD53, CD55, CD68, CD79B,
CD82, CD86, CD8B, CD9, CD99, CD99L2, CDA, CDAN1, CDC123, CDC14A, CDC14B, CDC16, CDC20, CDC20B, CDC23, CDC25A, CDC25B, CDC25C, CDC27, CDC34, CDC37, CDC42, CDC42BPG, CDC42EP2, CDC42EP3,
CDC42EP4, CDC42SE1, CDC42SE2, CDC50B, CDC5L, CDC6, CDC7, CDC73, CDCA2, CDCA5, CDCA7, CDCA8, CDCP1, CDH1, CDH11, CDH12, CDH13, CDH17, CDH20, CDH23, CDH3, CDH4, CDH5, CDH6, CDHR1,
CDHR4, CDIN1, CDIP1, CDK1, CDK11A, CDK12, CDK13, CDK16, CDK17, CDK18, CDK2, CDK20, CDK4, CDK5, CDK5RAP2, CDK5RAP3, CDK6, CDK7, CDK9, CDKAL1, CDKL2, CDKL3, CDKL4, CDKL5, CDKN1A,
CDKN1B, CDKN1C, CDKN2AIP, CDKN2B, CDKN2C, CDKN2D, CDON, CDPF1, CDR2, CDR2L, CDRT15P3, CDSN, CDT1, CDV3, CDYL, CDYL2, CEACAM16, CEACAM19, CEACAM21, CEACAM4, CEACAM5, CEACAM6, CEACAM8, CEBPB, CEBPZ,
CEBPZOS, CECR2, CELF1, CELF4, CELSR2, CELSR3, CENPB, CENPBD1P, CENPE, CENPF, CENPH, CENPI, CENPL, CENPM, CENPP, CENPT, CENPU, CEP104, CEP112, CEP120, CEP126, CEP128, CEP15, CEP162, CEP164,
CEP170, CEP170B, CEP192, CEP20, CEP290, CEP295, CEP350, CEP44, CEP55, CEP57, CEP57L1, CEP68, CEP70, CEP72, CEP76, CEP78, CEP83, CEP85L, CEP89, CERKL, CERS2, CERS3, CERS5, CERS6, CERT1,
CES2, CES3, CES4A, CES5A, CETN1, CETN2, CETN3, CFAP107, CFAP119, CFAP126, CFAP144, CFAP144P1, CFAP157, CFAP161, CFAP20, CFAP210, CFAP221, CFAP251, CFAP263, CFAP276, CFAP299, CFAP300, CFAP36, CFAP410, CFAP47,
CFAP52, CFAP53, CFAP54, CFAP61, CFAP70, CFAP77, CFAP90, CFAP92, CFAP96, CFAP97, CFB, CFDP1, CFH, CFL1, CFLAR, CFTR, CGAS, CGGBP1, CGN, CGREF1, CGRRF1, CHAC1, CHAC2, CHADL, CHAF1A,
CHAF1B, CHAMP1, CHCHD1, CHCHD2, CHCHD3, CHCHD7, CHD1, CHD1L, CHD2, CHD3, CHD4, CHD5, CHD7, CHD9, CHDH, CHEK2, CHERP, CHI3L2, CHIA, CHIC1, CHIC2, CHID1, CHIT1, CHL1, CHLSN,
CHM, CHMP1A, CHMP2A, CHMP7, CHN2, CHODL, CHORDC1, CHP1, CHP2, CHPF, CHRD, CHRDL2, CHRM2, CHRM3, CHRM5, CHRNA3, CHRNA4, CHRNA5, CHRNA7, CHRNB1, CHRNB3, CHST10, CHST11, CHST12, CHST7,
CHST9, CHTF8, CHTOP, CHUK, CHURC1-FNTB, CIAO1, CIAO2A, CIAO2B, CIAO3, CIAPIN1, CIB1, CIB2, CIB3, CIB4, CIBAR1, CIC, CIDEB, CIDEC, CIMAP1A, CIMAP1D, CIMAP2, CIMAP3, CIMIP2A, CIMIP2B, CIMIP2C,
CIP2A, CIROZ, CISD3, CISH, CIT, CITED2, CITED4, CIZ1, CKAP2, CKAP2L, CKAP4, CKAP5, CKMT1B, CKS2, CLASRP, CLCA2, CLCC1, CLCF1, CLCN2, CLCN3, CLCN4, CLCN5, CLCN6, CLCN7, CLDN1,
CLDN12, CLDN15, CLDN18, CLDN3, CLDN4, CLDN6, CLDN7, CLDN9, CLDND1, CLDND2, CLEC10A, CLEC16A, CLEC1A, CLEC2D, CLEC3B, CLEC4C, CLEC4D, CLIC3, CLINT1, CLIP1, CLIP2, CLK2, CLK3, CLK4, CLN5,
CLNK, CLNS1A, CLOCK, CLP1, CLPB, CLPP, CLPSL2, CLPX, CLTB, CLTC, CLU, CLUH, CLUL1, CLXN, CLYBL, CMAS, CMC2, CMC4, CMPK1, CMSS1, CMTM1, CMTM2, CMTM6, CMTM8, CMTR1,
CMTR2, CMYA5, CNBD1, CNBD2, CNDP1, CNDP2, CNFN, CNIH1, CNIH4, CNKSR1, CNMD, CNN3, CNNM1, CNNM3, CNOT1, CNOT12, CNOT3, CNOT4, CNOT6L, CNOT8, CNOT9, CNPPD1, CNPY1, CNPY2, CNPY4,
CNR2, CNRIP1, CNST, CNTD1, CNTFR, CNTLN, CNTN1, CNTN2, CNTN4, CNTN5, CNTRL, CNTROB, COA3, COA4, COA6, COA7, COASY, COBL, COBLL1, COG1, COG3, COG4, COG5, COG6, COG7,
COIL, COL10A1, COL11A1, COL13A1, COL14A1, COL16A1, COL17A1, COL18A1, COL19A1, COL1A1, COL1A2, COL20A1, COL21A1, COL22A1, COL23A1, COL24A1, COL25A1, COL28A1, COL5A1, COL5A3, COL6A6, COL8A1, COL9A3, COLEC10, COLEC11,
COLGALT1, COLGALT2, COMMD1, COMMD10, COMMD2, COMMD3, COMMD5, COMMD8, COMTD1, COP1, COPA, COPB1, COPB2, COPE, COPG1, COPRS, COPS2, COPS3, COPS4, COPS5, COPS6, COPS7A, COPS7B, COPS9, COPZ1,
COPZ2, COQ10B, COQ3, COQ4, COQ6, COQ8A, COQ8B, COQ9, CORO1C, CORO2A, CORO2B, COX10, COX11, COX17, COX18, COX4I1, COX5A, COX5B, COX6A1, COX6A1P2, COX6B1, COX6C, COX7C, COX8A, COX8C,
COXFA4L3, CP, CPA1, CPA4, CPA5, CPAMD8, CPD, CPEB1, CPEB4, CPLANE1, CPLANE2, CPLX4, CPN2, CPNE3, CPNE4, CPNE8, CPNE9, CPOX, CPSF2, CPSF3, CPSF4, CPSF4L, CPSF6, CPSF7, CPT1A,
CPT1B, CPT2, CR1, CRABP1, CRABP2, CRACD, CRACDL, CRADD, CRAMP1, CRAT, CRBN, CREB1, CREB3L3, CREB3L4, CREBBP, CREBL2, CREBZF, CRELD1, CRELD2, CRHBP, CRIP3, CRISP3, CRISPLD2, CRK, CRLF1,
CRNN, CROT, CRP, CRPPA, CRTAM, CRTAP, CRTC1, CRTC2, CRTC3, CRX, CRY1, CRY2, CRYAB, CRYBA2, CRYBB3, CRYBG1, CRYBG2, CRYZ, CRYZL1, CS, CSAD, CSDC2, CSDE1, CSE1L, CSF1R,
CSF2RA, CSF2RB, CSF3R, CSGALNACT2, CSKMT, CSMD2, CSMD3, CSNK1A1, CSNK1D, CSNK1E, CSNK1G1, CSNK1G3, CSNK2A1, CSPG4, CSRNP2, CSRNP3, CSRP1, CSRP2, CST11, CST3, CST9, CSTA, CSTB, CSTF1, CSTF2,
CSTF3, CSTPP1, CT45A1, CT45A2, CT45A5, CT83, CTAGE1, CTAGE4, CTAGE8, CTBP1, CTBP2, CTBS, CTCF, CTDNEP1, CTDP1, CTDSP2, CTDSPL2, CTF1, CTHRC1, CTNNA1, CTNNA2, CTNNA3, CTNNB1, CTNNBL1, CTNND1,
CTPS1, CTPS2, CTSA, CTSB, CTSZ, CTTN, CTTNBP2, CTU2, CTXN1, CTXN2, CUEDC1, CUL1, CUL3, CUL4B, CUL5, CUL7, CUTC, CUX2, CWC22, CWC25, CWC27, CWF19L1, CWF19L2, CWH43, CX3CL1,
CXADR, CXCL12, CXCL14, CXCR2, CXCR5, CXorf58, CXXC1, CXXC5, CYB561, CYB561D1, CYB5B, CYB5R1, CYB5R3, CYB5R5, CYBC1, CYBRD1, CYC1, CYCS, CYFIP2, CYLC1, CYLD, CYP1B1, CYP20A1, CYP24A1, CYP27A1,
CYP2B6, CYP2R1, CYP2U1, CYP39A1, CYP46A1, CYP4Z1, CYP7B1, CYREN, CYRIA, CYSLTR1, CYSLTR2, CYSRT1, CYTH2, CYTIP, CYYR1, CZIB, D3DNK7, D6REZ9, DAAM1, DAAM2, DAB1, DAB2, DACH2, DACT2, DACT3,
DAD1, DAG1, DALRD3, DAND5, DAOA, DAP3, DAPK1, DAPK3, DAPL1, DAPP1, DARS1, DARS2, DAZAP1, DBF4, DBH, DBNDD1, DBNL, DBR1, DBT, DBX1, DCAF1, DCAF11, DCAF12L1, DCAF12L2, DCAF13,
DCAF4, DCAF5, DCAF7, DCAF8, DCAF8L1, DCC, DCDC1, DCDC2, DCDC2C, DCHS1, DCHS2, DCK, DCLK1, DCLK3, DCLRE1A, DCP1B, DCP2, DCPS, DCST1, DCTN1, DCTN2, DCTN3, DCTN4, DCTPP1, DCUN1D2,
DCUN1D3, DCUN1D4, DCUN1D5, DCXR, DDAH1, DDB1, DDB2, DDHD2, DDI2, DDIAS, DDIT4, DDIT4L, DDO, DDT, DDX1, DDX17, DDX18, DDX19A, DDX19B, DDX20, DDX21, DDX23, DDX24, DDX25, DDX27,
DDX39A, DDX3X, DDX3Y, DDX4, DDX41, DDX42, DDX46, DDX47, DDX49, DDX5, DDX50, DDX52, DDX53, DDX54, DDX6, DDX60, DDX60L, DEAF1, DECR1, DEDD2, DEF6, DEF8, DEFB106B, DEFB107B, DEFB108B,
DEFB112, DEFB114, DEFB119, DEFB121, DEFB125, DEFB129, DEFB131A, DEFB133, DEFB134, DEK, DELE1, DEMA1, DENND1B, DENND1C, DENND2A, DENND2B, DENND2C, DENND2D, DENND4C, DENND5B, DENND6B, DENR, DEPDC1, DEPDC4, DEPDC7,
DEPTOR, DERL1, DERL2, DERL3, DESI1, DEUP1, DEXI, DFFA, DGCR6, DGCR6L, DGCR8, DGKA, DGKD, DGKH, DGKQ, DGKZ, DGLUCY, DHAS1, DHCR7, DHDDS, DHFR, DHFR2, DHH, DHODH, DHPS,
DHRS1, DHRS11, DHRS3, DHRS7, DHRS7C, DHTKD1, DHX15, DHX29, DHX30, DHX32, DHX34, DHX35, DHX36, DHX37, DHX38, DHX57, DHX8, DHX9, DIABLO, DIAPH2, DIAPH3, DICER1, DIDO1, DIMT1, DIP2B,
DIP2C, DIP2C-AS1, DIPK1A, DIPK2A, DIRAS1, DIRAS2, DIRAS3, DIS3, DIS3L, DIS3L2, DISC1, DISP3, DKC1, DKK1, DKK2, DKK3, DLAT, DLD, DLEC1, DLG1, DLGAP1, DLGAP2, DLGAP4, DLGAP5, DLK2,
DLL3, DLST, DLX2, DLX3, DLX4, DLX5, DLX6, DMAC1, DMAC2, DMAP1, DMBX1, DMKN, DMP1, DMRT2, DMRTA1, DMRTA2, DMRTC2, DMTF1, DMTN, DMXL1, DMXL2, DNA2, DNAAF1, DNAAF10, DNAAF2,
DNAH1, DNAH10, DNAH14, DNAH3, DNAH6, DNAH8, DNAI3, DNAI7, DNAJA2, DNAJA3, DNAJA4, DNAJB1, DNAJB12, DNAJB2, DNAJB4, DNAJB5, DNAJB9, DNAJC1, DNAJC10, DNAJC12, DNAJC13, DNAJC14, DNAJC15, DNAJC16, DNAJC17,
DNAJC18, DNAJC19, DNAJC2, DNAJC21, DNAJC27, DNAJC28, DNAJC3, DNAJC4, DNAJC5, DNAJC7, DNAJC8, DNAJC9, DNASE1L3, DNASE2, DNHD1, DNM1, DNM1L, DNM2, DNMBP, DNMT1, DNMT3A, DNMT3B, DNMT3L, DNPEP, DNPH1,
DNTT, DNTTIP1, DOCK1, DOCK11, DOCK2, DOCK3, DOCK6, DOCK8-AS1, DOCK9, DOHH, DOK1, DOK4, DOK7, DOLPP1, DOP1A, DOP1B, DPAGT1, DPCD, DPEP2, DPF2, DPH2, DPH5, DPH7, DPM1, DPM2,
DPM3, DPP10, DPP7, DPP8, DPP9, DPPA2, DPPA3, DPPA4, DPPA5, DPY19L4, DPY30, DPYSL2, DPYSL4, DQX1, DR1, DRAM1, DRAM2, DRAP1, DRAXIN, DRC10, DRC11, DRC2, DRC3, DRC4, DRC7,
DRC8, DRG1, DRG2, DRICH1, DSC1, DSC2, DSC3, DSCC1, DSE, DSG1, DSG2, DSG3, DSN1, DSP, DSPP, DST, DSTN, DSTYK, DTHD1, DTL, DTNBP1, DTWD1, DTX1, DTX3, DTX3L,
DTX4, DTYMK, DUOXA1, DUOXA2, DUS1L, DUS2, DUS3L, DUS4L, DUSP1, DUSP10, DUSP14, DUSP15, DUSP16, DUSP18, DUSP19, DUSP22, DUSP23, DUSP28, DUT, DVL1, DVL2, DVL3, DYDC1, DYM, DYNAP,
DYNC1H1, DYNC1I1, DYNC1I2, DYNC1LI1, DYNC2H1, DYNC2I1, DYNC2I2, DYNLRB2, DYNLT2, DYNLT2B, DYRK1A, DYRK1B, DYRK2, DYRK4, DZANK1, DZIP1, DZIP1L, E2F1, E7EN36, E7EP86, E7EPV4, E9PJI5, EAF2, EAPP, EARS2,
EBAG9, EBI3, EBNA1BP2, EBPL, ECD, ECE1, ECE2, ECH1, ECHDC1, ECHS1, ECI1, ECM1, ECM2, ECSIT, ECT2L, EDA, EDA2R, EDAR, EDARADD, EDC3, EDC4, EDDM3A, EDDM3B, EDEM2, EDF1,
EDIL3, EDN1, EDNRA, EDRF1, EEA1, EED, EEF1A1, EEF1A2, EEF1AKMT1, EEF1AKMT2, EEF1AKMT3, EEF1B2, EEF1D, EEF2KMT, EEFSEC, EEIG2, EFCAB10, EFCAB12, EFCAB13, EFCAB14, EFCAB3, EFCAB5, EFCAB6, EFCAB7, EFCAB8,
EFCC1, EFEMP2, EFHC1, EFHD1, EFL1, EFNA1, EFNA2, EFNA4, EFNA5, EFNB1, EFNB2, EFS, EFTUD2, EGFL7, EGFR, EGLN1, EGLN3, EGR1, EGR3, EHBP1, EHBP1L1, EHD1, EHD2, EHD3, EHD4
